decreased caudal vertebrae number
Mus musculus (genes given as human orthologs), Harmonizome dataset MPO Gene-Phenotype Associations

reduced number of the bony segments of the tail or tail remnant (Mammalian Phenotype Ontology, MP_0001539)

Link: http://www.informatics.jax.org/searches/Phat.cgi?id=MP:0001539
Set type: phenotype
Association: gene-phenotype associations from phenotyping studies of knockout mice
Measurement: association by various assays depending on phenotype

Genes (24):
SFN, GDF11, TBXT, SH3GL2, NOTO, RPL38, DUSP4, RPS7, DACT1, FGFR1, AXIN1, MYSM1, DLL3, NDC1, LFNG, ZIC3, ZBTB16, NRARP, TWSG1, WNT3A, MTA1, COA5, FGF3, RPL24
